Organism: Mus musculus
Source: Enrichr library MGI Mammalian Phenotype Level 4 2024
Set type: genes associated with a phenotype
Resource: http://www.informatics.jax.org/

Genes (9):
Syk, Cycs, Cd79a, Prkdc, Crebbp, Tcf3, Ikzf1, Sox4, Xrcc6

Gene list: Absent pre-B Cells MP:0000238
